ventricular system development
Macaca mulatta, Gene Ontology annotations

The process whose specific outcome is the progression of the brain ventricular system over time, from its formation to the mature structure. The brain ventricular system consists of four communicating cavities within the brain that are continuous with the central canal of the spinal cord. These cavities include two lateral ventricles, the third ventricle and the fourth ventricle. Cerebrospinal fluid fills the ventricles and is produced by the choroid plexus.

Identifier: GO:0021591
Parent terms: is a system development; is a animal gross anatomical part developmental process; part of brain development
Child terms with annotated genes: fourth ventricle development (1); lateral ventricle development (5); third ventricle development (2)
Aspect: biological process
Evidence codes: IEA electronic annotation

Genes annotated directly (2):
- CENPF (centromere protein F): involved in, IEA
- RAPGEF2 (Rap guanine nucleotide exchange factor 2): involved in, IEA

Further genes annotated to more specific terms (6):
NUMB, AQP1, C11H12orf57, MINDY4, NUMBL, KDM2B
